positive regulation of vascular endothelial cell proliferation
Bos taurus, Gene Ontology annotations

Any process that activates or increases the frequency, rate or extent of vascular endothelial cell proliferation.

Identifier: GO:1905564
Synonyms: up regulation of vascular endothelial cell proliferation; up-regulation of vascular endothelial cell proliferation; upregulation of vascular endothelial cell proliferation
Parent terms: is a positive regulation of endothelial cell proliferation; is a regulation of vascular endothelial cell proliferation
Regulates: positively regulates vascular endothelial cell proliferation
Aspect: biological process
Evidence codes: IEA electronic annotation

Genes annotated directly: involved in, IEA (8):
FGF2, ADAM17, PLCG1, PDPK1, ITGA4, APLN, SIRT6, SP1
